Organism: Homo sapiens
Source: ChEA3 tissue library, brain
Content: genes co-expressed with the factor in samples of this tissue

Co-expressed genes (300):
RPS3AP1, RGCC, RHOB, SOX8, FAM107A, RP11-385M4.3, RP11-340I6.5, TNK2, NDRG2, FOXO4, ZBTB47, MTSS2, TSC22D4, KCNJ10, LGI4, FXYD1, OLIG1, TPRN, LMTK1, AGT, GPRC5B, CRYAB, PER1, APOE, PRR18,
ITPKB, TMT1A, DAAM2, RAPGEF3, KIAA0930, NFIX, TREML1, TNFSF12, IL17D, OLA1P1, PDK4, TNS2, PSD2, HAPLN2, NDRG1, ABCA2, ADORA1, ALDH1L1, MT3, PLEKHB1, GNG7, CERS1, VSIR, FGF1, SPTBN4,
PLXNB3, SLCO2B1, BCAN, CDK18, SH3GLB2, GPIHBP1, ZCCHC24, USF2, COBL, SLC25A18, DNAJB2, ITPK1, ENHO, MLC1, TSPAN7, ARHGAP23, BIN1, CD81, SUN2, ABHD17A, CTD-2269E23.2, GPR37L1, SELENOP, AHCYL1, CTD-2515C13.1,
GRIN1, GJC2, THRA, PLCH2, SIRPA, CTD-2160D9.1, MYRF, RASSF4, AIFM3, KCNT1, PTGDS, TPPP, CST3, ARRDC2, SHISA4, MMD2, TEX101, TMEM235, GFAP, CACNA1I, GIT1, MID1IP1, PAQR6, TEF, SOX10,
MOG, HR, ADGRB1, SEPTIN4, MT-ND3, ABTB1, AQP1, PEBP1, ZFYVE28, CSRP1, NACC2, ALDOC, S100A1, CARNS1, ASPNAT, TIMP4, GALNT15, BCL6, PEA15, NEU4, C2orf72, ATP1A2, RGS11, SLC6A1, CERCAM,
MAPK8IP3, S100B, MT-ND1, RASD1, KLF9, CDC42EP4, ZNF385A, PNPLA7, CRTC1, GATM, CADM4, HSPB8, HIP1R, LRP3, TMEM278, TOM1L2, CLDN11, SNRNP70, ITM2C, CBX7, PLEKHH1, LGI3, GDF1, VWF, CNP,
FKBP8, AC255361.1, TSC22D3, IZUMO4, PAQR8, MYOM2, ABCC8, DVL1, ARHGEF25, PPFIA4, SHANK1, DGKZ, PLK5, PPP1R1B, TSPYL2, SNPH, APOD, KNDC1, JAKMIP3, IQSEC2, KAT2A, MINK1, LMTK3, SNTA1, SRCIN1,
WBP2, AGAP3, YPEL3, B3GAT1, KCNJ9, ITM2B, ATP1B2, AC009263.2, IQSEC3, CSPG5, MCF2L, LCNL1, UNC5A, PKD1, GRIN2C, CTSF, LHPP, OLFM2, SPNS2, TP53INP2, TLE5, MYO18A, TTYH2, NR1D1, RAP1GAP,
IGSF8, ELK1, TSPOAP1, ACSL5, KIFC2, HCN2, TBC1D17, KIF1C, GAS2L1, PLEKHM2, RTKN, PTK2B, RP5-1187M17.10, HDAC11, CEBPB, TNXB, IQSEC1, LBP, PCSK6, NEURL1, DSCAML1, MAP3K10, DLGAP3, FAIM2, ZDHHC14,
CSF1R, MT-ND4L, DBNDD2, ACSS1, ST6GALNAC6, PC, MYH14, AIF1L, ALDH2, IRAG1, WNK2, NSMF, ARHGEF37, UBXN6, CLU, KCNC1, MROH1, RNF187, SPOCK2, VSTM2B, PCDHGC3, TPCN1, ANKRD24, ACAP3, SEPTIN8,
SLC25A23, TBKBP1, PDIA2, GPR162, CMTM5, VWA5B2, MS4A14, CACNA1A, ITGAM, MAOB, TMEM184B, MICAL3, CYP2J2, SAFB2, SGK1, KCNC3, ABHD8, LIPE, PHYHIP, DTNA, PPP1R16B, AJM1, GRINA, TOLLIP, U82695.9,
HID1, ARHGEF4, NRXN2, SLC6A7, PACSIN1, MT1M, NCDN, CD74, SLC12A5, CHRD, INF2, BSN, SHANK3, MYO15B, LYNX1, TYRO3, CA11, GABRD, LRRC4B, TTYH1, MT-ND6, HRH3, CLCN7, FBXO41, CHADL

Transcription factor: KLF15 (KLF transcription factor 15)
